Organism: Homo sapiens
Source: Harmonizome dataset DISEASES Text-mining Gene-Disease Association Evidence Scores
Set type: disease
Association: gene-disease associations from automated text-mining of biomedical literature
Measurement: association by text-mining

Genes (259):
POMC NR5A1 HSD3B1 TP53 CYP11B2 IGF2 MRPL48 REN STAR MLANA CYP11B1 FATE1 TM7SF2 CYP21A2 SULT2A1 MEN1 SYP CTNNB1 ZNF367 CRH HSD3B2 PRKAR1A INHA NDUFS8 PRKAR1B
NR0B1 EIPR1 FDX1 IGF1R PDE11A MC2R CDKN1C ENO2 SMUG1 NPR1 GUCY2C ASCL2 CHGA NPBWR1 DCUN1D1 GATA4 HK3 IL13RA2 NAP1L4 GHRHR CALB2 MIR210 IGF1 SLC16A9 ATG4C
PLCB3 S100A3 CYP2W1 GIP GNAS DHCR24 KCTD11 HOXC4 NPW LHCGR TFE3 ARF4 CHGB AKT1 SERPINA6 SGK3 CREB1 HTR2B YJU2B MAP2K6 MYCN AIP CYP11A1 MTOR SLC7A4
INS DDB1 PHOX2B PHLDA2 GATA6 VNN1 HDAC10 CD99 HMGA1 CSNK2B F10 HSD17B6 ERCC1 FGF4 RBSN TARBP2 FAU SCGB3A1 AXIN2 CYB5A PAPSS1 GHSR PDE8B TCF21 HSD17B1P1
UCN3 CYP17A1 DLEC1 IGFBP2 TKTL1 VIM NAGS PHLDA1 NOTO MMP25 CILK1 BMP5 SGK1 MIRLET7D GRN LRP1B NPPA CYP2B6 PCNA KIF1A NPB ALOX15B KCNQ1 UTS2 POR
PTER KDM5C SPRY2 PTPRF CCNB1 AFP FSHB TBX2 SHBG STIL FGF1 CYP20A1 POU3F4 CCNB2 SMARCA4 RET PLAGL1 ADM SST UHRF1 CETP PYCARD NR3C1 PRDX5 LIG3
COX4I1 NUDT10 ATF1 RRM1 TSPAN8 RNF31 DAXX HINT1 ARF1 CREM GIPR NR2F2 EPHA7 APAF1 ACADVL SUFU IGFBP3 ADH1A HSD11B2 CCN3 C2 IL1R2 SMAD2 LXN ALOX15
CALCA HRH3 LIFR CCNE2 JAG1 MSH2 MIR100 PTCH1 AVP ABCB1 BAD SPRY1 PTS C1QBP STC1 QDPR PNMT ISL1 CBL CD177 SP1 TYRO3 DDC KCNJ5 MT3
PMEL CALM3 CALM2 VDAC1 CALM1 NR4A2 CAMK2B FGF9 ITGA3 KITLG ADRA2A VIPR1 NCOA1 ARF3 WNT2 PROK2 UBAP1 DNMT1 AKR1C3 RCC1 CFLAR PTPN3 BIRC5 B3GAT1 SRD5A2
PENK MLLT1 PTN DECR1 CEACAM6 NUMBL BCL10 CEACAM1 PTEN CTSA LPO AMD1 MET SMARCA2 HSD11B1 CREBBP ANG NCAM1 GHR NF1 BBC3 MAP3K20 NR4A1 HRH4 MIB1
ASPN CXCL14 DSC3 HCK CD63 HMGCR RASSF1 FGR PAX8

Set: adrenal gland cancer
An endocrine gland cancer located_in the adrenal glands which are located above the kidneys. (Human Disease Ontology, DOID_3953)
